Organism: Sus scrofa
Source: Gene Ontology annotations
Aspect: cellular component
Evidence codes: IBA biological aspect of ancestor; IEA electronic annotation; ISS sequence or structural similarity

Genes annotated directly (6):
- ARF6 (ADP ribosylation factor 6): is active in, IBA | located in, ISS; IEA
- CFTR (CF transmembrane conductance regulator): located in, IEA; ISS
- EHD3 (EH domain containing 3): is active in, IBA
- SCAMP3 (secretory carrier membrane protein 3): is active in, IBA
- SCAMP4 (secretory carrier membrane protein 4): is active in, IBA
- SNX18 (sorting nexin 18): is active in, IEA

Genes annotated directly: located in, IEA (58):
ABCB11, ABHD17B, ABHD17C, ACAP1, ATG9A, ATP11B, ATP11C, ATP13A3, ATP9A, BOK, CD274, CLIP3, ENTREP1, FZD7, INPP4A, LAMP5, LOC100152536, LOC100518860, LOC102167784, LOC106505329, LOC110255845, MICALL1, NDRG1, NEU3, NSG1,
NTRK1, PACSIN2, PDLIM4, RAB11B, RAB11FIP2, RAB11FIP4, RAB11FIP5, RAB12, RAB13, RAB17, RAB8A, RAP2A, RAP2C, SLC1A1, SLC26A7, SLC36A2, SLC39A4, SLC9A3, SLC9A5, SLC9A6, SLC9A7, SLC9A9, SORCS2, SORL1, STX11,
STX12, SYT5, TPCN1, VTI1B, WASHC1, WIPI1, ZDHHC2, ZFYVE27

Genes annotated directly: is active in, IBA | located in, IEA (7):
BAIAP3, EHD1, EHD2, EHD4, RAB11FIP3, SCAMP2, SCAMP5

Genes annotated directly: located in, ISS; IEA (4):
RAB11A RAP2B SCAMP1 SLC31A1

GO term: recycling endosome membrane
The lipid bilayer surrounding a recycling endosome.
Identifier: GO:0055038
Parent terms: is a endosome membrane; part of recycling endosome
